Organism: Danio rerio
Source: ZFIN single-gene phenotypes, by affected structure or process
Aspect: biological process

Genes whose perturbation gives this phenotype (1):
- slc17a8 (solute carrier family 17 member 8): (disrupted) slc17a8<vo1/vo1> ZDB-PUB-080309-24

Phenotype: regulation of synapse structure or activity
Any process that modulates the physical form or the activity of a synapse, the junction between a neuron and a target (neuron, muscle, or secretory cell).
Identifier: GO:0050803
Parent terms: is a regulation of biological quality
